Transcription factor: TIGD6 (tigger transposable element derived 6)
Species: Homo sapiens
Database: ChEA3 tissue library, osteoblast
Content: genes co-expressed with the factor in samples of this tissue

Co-expressed genes (300):
DNAJC16, ZDHHC7, TAOK3, TMEM127, MANBA, UBE4B, TUT7, TSC1, SNPH, CPEB4, GOLGA3, FAM193A, JHY, ZFYVE1, CTTN, TXLNA, CDK13, GALNT11, DCUN1D3, HHIPL1, SNX19, ZNF746, TBC1D20, LONP2, SNX25,
WIPI1, KIF13A, MLH3, DIDO1, ARHGEF11, CHPF2, KATNIP, PXDC1, KIRREL1, BIVM-ERCC5, KPNA6, COG7, LMF1, ALG2, RASAL2, MPZL1, PRR14L, MAVS, IGF2R, KIF16B, LMTK2, ANKRD27, CC2D1B, FAP, VWA8,
EVI5L, ZC3H11A, PMS2CL, CCDC149, DNAJC13, VPS26C, USP32, ANKIB1, TMCC1, AGPAT3, LRRC37B, ARHGEF10L, FN1, ZBTB22, SLC38A7, CTDP1, RNASET2, SERINC5, HLCS, PMS2P3, FBXO10, CARMIL1, LRP2BP, SLC35F5, WDR7,
ZBTB43, ZZEF1, EFR3A, TMEM185B, DIAPH2, ZNF236, TTC3, GCC1, FAM114A1, MARCHF8, ABCA1, BRAF, AP3D1, SNX18, USP35, FKBP15, ZNF281, GPBP1L1, ATP9A, IRF2BP2, KCTD18, ECPAS, WDR20, TMEM260, KLHL27,
ARFGEF1, MAGI1, B3GNT9, MEIS3P1, AFF1, ZSCAN18, CLDN12, ZNF229, SLC39A9, TRAM2, SNTB1, LPIN2, GNS, DOCK11, WWC3, ERCC5, CLASP1, NCSTN, SIL1, ARID5B, SLC39A6, KIAA0513, CDC42BPB, DCAF6, UVRAG,
CEP104, MYLK, CRIM1, FAM185A, SMPD1, KLHL36, FBXW8, RREB1, DOCK1, SLC35F6, NAV3, NBEAL1, TBC1D16, PUM1, PLPP6, IL6ST, TSNARE1, WDR37, LYRM9, WDFY3, SCN8A, GLB1, KANSL1, ATP13A1, TK2,
NCOA3, SLC49A4, RCN1, SCARB2, PPP1R3B, FNDC3B, VCPIP1, SEC31A, ZFYVE9, HELZ, GPR137B, CHD9, EIF2AK3, ASH1L, ZNF217, ERV3-1, HERPUD2, PDCD6IP, APC2, PCDHGB4, LINC01347, AAK1, ZNF18, RAB3GAP2, EXT2,
STT3B, RHOQ, MLLT10, EXT1, MTMR3, LINC02881, CDC42EP3, CD99L2, SMCR8, FBH1, FAM231D, EP300, TMEM63B, ZNF514, PLEKHM1, ABCA5, PDXDC1, ZNF407, MTDH, TBK1, SLC4A7, SEC16A, SLC38A10, BSDC1, TRIP11,
AC108938.5, EVC2, ANKRD17, SLC27A1, TRAPPC10, MINDY4, DCLK2, ERMAP, OMA1, GIT2, SKIC3, TECPR1, MAN2B2, DCAF5, KCTD21, EXOC4, ARSG, HGF, STAT1, PLXND1, NAGPA, YTHDF3, RP11-244H3.4, ITPRIPL2, RAB11FIP5,
LRRC41, ZNF75D, HEXB, OSBPL8, USP40, DMXL2, MYCBP2, STRIP1, KRABD3, OSMR, DNAAF9, ZBTB40, ZNF329, PTTG1IP, PSEN1, VPS13D, PLXNA1, MAML2, NNT, ADGRL2, BMP2K, CHAD, ZNF423, HERC2, IL13RA1,
SBNO1, HMBOX1, DGKQ, SATB1, INO80D, ARHGEF34P, RALGAPA2, NEK10, XYLT2, KRIT1, SEL1L3, MAPK10, CTB-75G16.1, TEP1, NUDT18, LENG9, YEATS2, TOM1L2, INSR, KMT2E, PLXNB2, RANBP2, GCC2, VPS39, TMEM248,
TSPYL1, TRPV2, CBX4, HECTD1, DEPTOR, ZNF160, CERT1, BIRC6, VGLL4, SLC46A1, ATG2B, SOCS5, RP11-1113L8.6, CIPC, BBS9, NBPF25P, FAM234A, FAM120B, TMEM39A, UBE4A, ARMC9, KLC1, AKIRIN1P1, SLC35D1, C2orf42
